# mmu-miR-496a-3p

Organism: Mus musculus
Source: RegNetwork

Targets (170):
Abcg1 Aff1 Akap17b Amtn Ankef1 Ankhd1 Ankib1 Ankrd12 Ankrd55 Ankrd68 Aplf Arf4 Arhgef3 Arhgef6 Atp1b1 BC031353 BC052040 Bloc1s2 Blvra Btg4 C1ql3 Ca1 Ca2 Ccar1 Ccdc14
Ccn1 Ccnt2 Ccser1 Cd209a Cd27 Cdc50b Cdh2 Cep152 Cfdp1 Clspn Cnga1 Cnot2 Cntd1 Cpeb3 Ctnna1 Cyria Dazl Ddx3x Def6 Edem3 Eif4g2 Elmo2 Epc1 Epyc Esco2
Esm1 Fam120c Fas Fbln7 Fcer1a Flrt2 Fmnl2 Fut9 Gba2 Gm773 Gmppb Gnal Golim4 Golt1b Gpr180 Gtse1 Hand2 Hecw1 Hey2 Hnrnpa1 Hoxb6 Impa1 Ints6l Ipo9 Kcmf1
Khnyn Klra14-ps Klra2 Lair1 Laptm4b Man1c1 Map2k6 Map3k10 Mapre1 Mbd5 Mbnl1 Med13 Mms19 Msh6 Myb Mylk Myt1l Nab1 Nbeal1 Ndst1 Negr1 Nlgn1 Nlrc4 Nol7 Npas3
Nr1i3 Nr3c2 Nudt3 Pappa Patz1 Pbx3 Pcp4l1 Pde7b Pgcka1 Pgrmc1 Pla2g4a Plxna2 Polr1h Ppp1r8 Ppp6c Pxylp1 Rc3h2 Rhpn2 Ro60 Rpgr Rttn Ryr2 Samd5 Scg5 Scn10a
Sec14l1 Sephs1 Sertad4b Shcbp1 Siah2 Slc14a2 Slco6d1 Smr2 Sp8 Spats2l Spred1 Srf Stam Stard7 Stat5b Stat6 Steep1 Syt5 Tank Tbc1d8b Tmeff2 Tmem179b Trappc8 Trmt11 Tshr
Tspan8 Tuba1a Tulp4 Ubfd1 Uevld Upp2 Usp3 Vsig1 Vwc2 Wasf1 Wasf3 Wif1 Zbtb20 Zfp365 Zfp36l2 Zfp397 Zfp879 Zfp933 Zfp987 Zswim2
